Organism: Homo sapiens
Source: Probes & Drugs

Targets (18):
- BLM (BLM RecQ like helicase): biochemical pActivity 4.6
- HPGD (15-hydroxyprostaglandin dehydrogenase): biochemical pActivity 4.6
- ALDH1A1 (aldehyde dehydrogenase 1 family member A1): biochemical pActivity 4.65
- PKM (pyruvate kinase M1/2): biochemical pActivity 4.4
- HSD17B10 (hydroxysteroid 17-beta dehydrogenase 10): biochemical pActivity 4.8
- MCL1 (MCL1 apoptosis regulator, BCL2 family member): biochemical pActivity 5.71; cellular pActivity 5.29
- RECQL (RecQ like helicase): biochemical pActivity 4.7
- APEX1 (apurinic/apyrimidinic endodeoxyribonuclease 1): biochemical pActivity 5.7
- MEN1 (menin 1): biochemical pActivity 4.55
- MAPT (microtubule associated protein tau): biochemical pActivity 4.4
- TSHR (thyroid stimulating hormone receptor): biochemical pActivity 4.6
- CFTR (CF transmembrane conductance regulator): cellular pActivity 6.16
- RORC (RAR related orphan receptor C): biochemical pActivity 6.0
- KMT2A (lysine methyltransferase 2A): biochemical pActivity 4.55
- L3MBTL1 (L3MBTL histone methyl-lysine binding protein 1): biochemical pActivity 5.2
- THRB (thyroid hormone receptor beta): biochemical pActivity 4.45
- POLB (DNA polymerase beta): biochemical pActivity 5.05
- TDP1 (tyrosyl-DNA phosphodiesterase 1): biochemical pActivity 4.85

Compound: WAY-325695
